Organism: Homo sapiens
Source: Probes & Drugs

Targets (6):
- BDKRB2 (bradykinin receptor B2): antagonist; biochemical pActivity 6.7
- CHRM1 (cholinergic receptor muscarinic 1): biochemical pActivity 6.46
- CHRM2 (cholinergic receptor muscarinic 2): biochemical pActivity 6.46
- CHRM3 (cholinergic receptor muscarinic 3): biochemical pActivity 6.46
- CHRM4 (cholinergic receptor muscarinic 4): biochemical pActivity 6.46
- CHRM5 (cholinergic receptor muscarinic 5): biochemical pActivity 6.46

Compound: WIN 64338 hydrochloride
